# ABL2 (ABL proto-oncogene 2, non-receptor tyrosine kinase)

Organism: Homo sapiens
Source: PTMsigDB
Category: kinase substrate sites from in vitro kinase-to-phosphosite screens

Substrates and sites (39):
- ABL1 (ABL proto-oncogene 1, non-receptor tyrosine kinase): Y393
- ABL2 (ABL proto-oncogene 2, non-receptor tyrosine kinase): Y547; Y697
- ACBD3 (acyl-CoA binding domain containing 3): Y492
- ACP1 (acid phosphatase 1): Y143
- ADSL (adenylosuccinate lyase): Y21
- ANKHD1 (ankyrin repeat and KH domain containing 1): Y1269
- AP1AR (adaptor related protein complex 1 associated regulatory protein): Y110
- ARHGAP12 (Rho GTPase activating protein 12): Y243
- ARHGAP5 (Rho GTPase activating protein 5): Y1109
- BCAR1 (BCAR1 scaffold protein, Cas family member): Y280
- CLTC (clathrin heavy chain): Y1477
- CSTF1 (cleavage stimulation factor subunit 1): Y67
- CTNND1 (catenin delta 1): Y248
- CYRIB (CYFIP related Rac1 interactor B): Y36
- DDR2 (discoidin domain receptor tyrosine kinase 2): Y481
- DIDO1 (death inducer-obliterator 1): Y1700
- DSG2 (desmoglein 2): Y968
- DYNC1LI2 (dynein cytoplasmic 1 light intermediate chain 2): Y107
- GOT1 (glutamic-oxaloacetic transaminase 1): Y360
- HNRNPA2B1 (heterogeneous nuclear ribonucleoprotein A2/B1): Y247
- HSPA8 (heat shock protein family A (Hsp70) member 8): Y431
- LPP (LIM domain containing preferred translocation partner in lipoma): Y317
- MCM5 (minichromosome maintenance complex component 5): Y11
- PDLIM5 (PDZ and LIM domain 5): Y148
- PLEC (plectin): Y3225
- PPP1R11 (protein phosphatase 1 regulatory inhibitor subunit 11): Y64
- PSMB5 (proteasome 20S subunit beta 5): Y133
- RBM3 (RNA binding motif protein 3): Y125; Y127; Y129
- RCC1L (RCC1 like): Y216
- ROBO1 (roundabout guidance receptor 1): Y1014
- RRM1 (ribonucleotide reductase catalytic subunit M1): Y232
- SMG9 (SMG9 nonsense mediated mRNA decay factor): Y147
- SPTBN1 (spectrin beta, non-erythrocytic 1): Y493
- TBCA (tubulin folding cofactor A): Y94
- TFG (trafficking from ER to golgi regulator): Y388; Y395
- TJP1 (tight junction protein 1): Y669
- TRIP6 (thyroid hormone receptor interactor 6): Y131; Y55
- TXNRD1 (thioredoxin reductase 1): Y277
- VIM (vimentin): Y53; Y61
